Organism: Homo sapiens
Source: Harmonizome dataset DISEASES Text-mining Gene-Disease Association Evidence Scores
Set type: disease
Association: gene-disease associations from automated text-mining of biomedical literature
Measurement: association by text-mining

Genes (15):
- PKLR (pyruvate kinase L/R)
- GPI (glucose-6-phosphate isomerase)
- PKM (pyruvate kinase M1/2)
- G6PD (glucose-6-phosphate dehydrogenase)
- PGK1 (phosphoglycerate kinase 1)
- NT5E (5'-nucleotidase ecto)
- HK1 (hexokinase 1)
- PFKM (phosphofructokinase, muscle)
- TPI1 (triosephosphate isomerase 1)
- IER3 (immediate early response 3)
- ADA (adenosine deaminase)
- DECR1 (2,4-dienoyl-CoA reductase 1)
- PIGA (phosphatidylinositol glycan anchor biosynthesis class A)
- AK2 (adenylate kinase 2)
- F12 (coagulation factor XII)

Gene list: congenital nonspherocytic hemolytic anemia
